Gene list: abnormal osteoclast morphology
Species: Mus musculus (genes given as human orthologs)
Database: Harmonizome dataset MPO Gene-Phenotype Associations
Description: any structural anomaly of the specialized phagocytic cells associated with the absorption and removal of the mineralized matrix of bone tissue (Mammalian Phenotype Ontology, MP_0004982)
Link: http://www.informatics.jax.org/searches/Phat.cgi?id=MP:0004982
Set type: phenotype
Association: gene-phenotype associations from phenotyping studies of knockout mice
Measurement: association by various assays depending on phenotype

Genes (140):
- SPARC (secreted protein acidic and cysteine rich)
- LEPR (leptin receptor)
- RUNX2 (RUNX family transcription factor 2)
- CYP27B1 (cytochrome P450 family 27 subfamily B member 1)
- CCL13 (C-C motif chemokine ligand 13)
- CTSV (cathepsin V)
- GSN (gelsolin)
- GPC3 (glypican 3)
- TOB2 (transducer of ERBB2, 2)
- PTGS2 (prostaglandin-endoperoxide synthase 2)
- CNOT3 (CCR4-NOT transcription complex subunit 3)
- SGPL1 (sphingosine-1-phosphate lyase 1)
- TNFRSF11A (TNF receptor superfamily member 11a)
- COL10A1 (collagen type X alpha 1 chain)
- CAMK4 (calcium/calmodulin dependent protein kinase IV)
- SIGLEC15 (sialic acid binding Ig like lectin 15)
- KITLG (KIT ligand)
- KL (klotho)
- ID1 (inhibitor of DNA binding 1)
- EBF1 (EBF transcription factor 1)
- CLDN18 (claudin 18)
- CEBPB (CCAAT enhancer binding protein beta)
- ATP2A2 (ATPase sarcoplasmic/endoplasmic reticulum Ca2+ transporting 2)
- IL6 (interleukin 6)
- TYROBP (transmembrane immune signaling adaptor TYROBP)
- HIVEP3 (HIVEP zinc finger 3)
- NFKB2 (nuclear factor kappa B subunit 2)
- CAV1 (caveolin 1)
- TNFSF11 (TNF superfamily member 11)
- IAPP (islet amyloid polypeptide)
- MSX2 (msh homeobox 2)
- GPR55 (G protein-coupled receptor 55)
- TNFRSF11B (TNF receptor superfamily member 11b)
- LIFR (LIF receptor subunit alpha)
- THRA (thyroid hormone receptor alpha)
- NFKB1 (nuclear factor kappa B subunit 1)
- CTSK (cathepsin K)
- ANKRD11 (ankyrin repeat domain 11)
- IL17RB (interleukin 17 receptor B)
- ESRRA (estrogen related receptor alpha)
- CSF1 (colony stimulating factor 1)
- TCF7 (transcription factor 7)
- SUCO (SUN domain containing ossification factor)
- IL20RA (interleukin 20 receptor subunit alpha)
- C5AR1 (complement C5a receptor 1)
- MC4R (melanocortin 4 receptor)
- RASSF2 (Ras association domain family member 2)
- IRS1 (insulin receptor substrate 1)
- CARTPT (CART prepropeptide)
- PLCG2 (phospholipase C gamma 2)
- OSCAR (osteoclast associated Ig-like receptor)
- ITGB3 (integrin subunit beta 3)
- C3 (complement C3)
- DKK2 (dickkopf Wnt signaling pathway inhibitor 2)
- PEX7 (peroxisomal biogenesis factor 7)
- SH3BP2 (SH3 domain binding protein 2)
- CD44 (CD44 molecule (IN blood group))
- NFE2 (nuclear factor, erythroid 2)
- SYK (spleen associated tyrosine kinase)
- CCR2 (C-C motif chemokine receptor 2)
- FOS (Fos proto-oncogene, AP-1 transcription factor subunit)
- WDR1 (WD repeat domain 1)
- ADIPOQ (adiponectin, C1Q and collagen domain containing)
- MITF (melanocyte inducing transcription factor)
- NPR3 (natriuretic peptide receptor 3)
- TLR4 (toll like receptor 4)
- AKR1A1 (aldo-keto reductase family 1 member A1)
- CLEC2D (C-type lectin domain family 2 member D)
- FBLIM1 (filamin binding LIM protein 1)
- ADAM8 (ADAM metallopeptidase domain 8)
- WAS (WASP actin nucleation promoting factor)
- HCST (hematopoietic cell signal transducer)
- LEP (leptin)
- SBNO2 (strawberry notch homolog 2)
- EGR1 (early growth response 1)
- CSF1R (colony stimulating factor 1 receptor)
- TMEM64 (transmembrane protein 64)
- GATA1 (GATA binding protein 1)
- PTHLH (parathyroid hormone like hormone)
- VCP (valosin containing protein)
- IL6ST (interleukin 6 cytokine family signal transducer)
- TCIRG1 (T cell immune regulator 1, ATPase H+ transporting V0 subunit a3)
- XYLT1 (xylosyltransferase 1)
- PTH (parathyroid hormone)
- PTGER4 (prostaglandin E receptor 4)
- CD68 (CD68 molecule)
- LIMD1 (LIM domain containing 1)
- SQSTM1 (sequestosome 1)
- C3AR1 (complement C3a receptor 1)
- NOS1 (nitric oxide synthase 1)
- GNPTAB (N-acetylglucosamine-1-phosphate transferase subunits alpha and beta)
- FGFR3 (fibroblast growth factor receptor 3)
- GGT1 (gamma-glutamyltransferase 1)
- ESR1 (estrogen receptor 1)
- IFNB1 (interferon beta 1)
- IGF2 (insulin like growth factor 2)
- PTPRC (protein tyrosine phosphatase receptor type C)
- JDP2 (Jun dimerization protein 2)
- TRPV5 (transient receptor potential cation channel subfamily V member 5)
- POSTN (periostin)
- NPY2R (neuropeptide Y receptor Y2)
- ATP6V0D2 (ATPase H+ transporting V0 subunit d2)
- GPR68 (G protein-coupled receptor 68)
- HSPG2 (heparan sulfate proteoglycan 2)
- LRRK1 (leucine rich repeat kinase 1)
- CD47 (CD47 molecule)
- NCOR2 (nuclear receptor corepressor 2)
- RGS10 (regulator of G protein signaling 10)
- TRAF6 (TNF receptor associated factor 6)
- FARP2 (FERM, ARH/RhoGEF and pleckstrin domain protein 2)
- ANKH (ANKH inorganic pyrophosphate transport regulator)
- CCN3 (cellular communication network factor 3)
- PGR (progesterone receptor)
- P2RX7 (purinergic receptor P2X 7)
- INPP5D (inositol polyphosphate-5-phosphatase D)
- LIF (LIF interleukin 6 family cytokine)
- MMP2 (matrix metallopeptidase 2)
- INPP4B (inositol polyphosphate-4-phosphatase type II B)
- IRAK3 (interleukin 1 receptor associated kinase 3)
- SPP1 (secreted phosphoprotein 1)
- THRB (thyroid hormone receptor beta)
- IGHM (immunoglobulin heavy constant mu)
- LRP5 (LDL receptor related protein 5)
- CYP19A1 (cytochrome P450 family 19 subfamily A member 1)
- IFNAR1 (interferon alpha and beta receptor subunit 1)
- NLRP3 (NLR family pyrin domain containing 3)
- PTPRE (protein tyrosine phosphatase receptor type E)
- STAT1 (signal transducer and activator of transcription 1)
- FOSL2 (FOS like 2, AP-1 transcription factor subunit)
- DCSTAMP (dendrocyte expressed seven transmembrane protein)
- GAB2 (GRB2 associated binding protein 2)
- PDK4 (pyruvate dehydrogenase kinase 4)
- SLC4A2 (solute carrier family 4 member 2)
- CLCN7 (Cl-/H+ antiporter 7)
- NOS2 (nitric oxide synthase 2)
- ADRB2 (adrenoceptor beta 2)
- BGLAP (bone gamma-carboxyglutamate protein)
- AGER (advanced glycosylation end-product specific receptor)
- CD40LG (CD40 ligand)
- PTGER2 (prostaglandin E receptor 2)
